Organism: Homo sapiens
Source: Enrichr library DisGeNET
Set type: genes associated with a disease
Resource: https://www.disgenet.org

Genes (25):
VANGL2, MT-ND5, MT-TP, MFN2, MT-TS2, MT-TL1, MT-TF, PTEN, AKT1, EGFR, FGFR1, MT-TS1, HMGA2, AP2S1, SPRED1, NR4A2, MT-TQ, FLCN, MDM2, KRAS, FUZ, MT-TK, MT-TH, APC, RB1

Set: Multiple lipomata
